# pharynx squamous cell carcinoma

Organism: Xenopus laevis
Source: Alliance of Genome Resources disease annotations
Evidence codes: IEA electronic annotation

A pharynx cancer that has material basis in squamous cells.

Associated genes (3):
- cttn.L (cortactin L homeolog): implicated via orthology, IEA based on CTTN (Hsa)
- cttn.S (cortactin S homeolog): implicated via orthology, IEA based on CTTN (Hsa)
- clptm1l.S (CLPTM1-like S homeolog): implicated via orthology, IEA based on CLPTM1L (Hsa)

Further genes annotated to more specific terms (2):
fgfr3.L fgfr3.S

Identifier: DOID:0050921
Synonyms: pharyngeal squamous cell carcinoma
Parent terms: is a pharynx cancer; is a squamous cell carcinoma
Child terms with annotated genes: tonsil squamous cell carcinoma (2)
